Set: Self-reported diabetes 20002 1220
Species: Homo sapiens
Database: Enrichr library UK Biobank GWAS v1
Set type: genes mapped to variants associated with a trait
Resource: https://www.ukbiobank.ac.uk/tag/gwas/

Genes (59):
TLE1, JAZF1, IGF2BP2, CCND2, ANKH, HLA-DQB1, DUSP9, SLC30A8, PPT2, PRRC2A, CDKAL1, HMGA2, ZC4H2, CDKN2B, CTRB2, BAK1, SPRY2, KLF14, NQO1, NOTCH2, NKX6-3, THADA, DGKB, CYP21A2, MTNR1B,
CPSF1, TCF7L2, HLA-B, MBNL1, UBE2E2, PROX1, CDC123, CEBPB, FGFR3, GPSM1, SLCO4C1, SLCO6A1, RREB1, HNF1B, IER3, ARAP1, WFS1, IRS1, EML2, GCKR, MTMR8, IP6K1, ATXN7, KCNJ11, HHEX,
RASGRP1, ITGA6, PTPN22, ZMIZ1, FTO, LTBP3, FARSA, PAM, RGL4
